# tail neural tube floor plate

Organism: Mus musculus
Source: Alliance of Genome Resources curated wild-type expression
Aspect: anatomical structure

Genes expressed here (4):
- Foxa2 (forkhead box A2): (TS17, RNA in situ) PMID:27453501
- Shh (sonic hedgehog signaling molecule): (TS19, RNA in situ) PMID:12385751
- Itga6 (integrin alpha 6): (TS15, RNA in situ) PMID:8573717
- Ptch1 (patched 1): (TS15, RNA in situ) PMID:8595881

Identifier: EMAPA:32798
Parent terms: part of neural tube floor plate; part of tail neural tube
